# (S)-2-(5-amino-1-(5-phospho-D-ribosyl)imidazole-4-carboxamido) succinate lyase (fumarate-forming) activity

Organism: Bos taurus
Source: Gene Ontology annotations
Aspect: molecular function
Evidence codes: IBA biological aspect of ancestor; IEA electronic annotation

Catalysis of the reaction: (S)-2-(5-amino-1-(5-phospho-D-ribosyl)imidazole-4-carboxamido)succinate = fumarate + 5-amino-1-(5-phospho-D-ribosyl)imidazole-4-carboxamide.

Genes annotated directly (1):
- ADSL (adenylosuccinate lyase): enables, IBA; IEA

Identifier: GO:0070626
Parent terms: is a amidine-lyase activity
